# GO0043627 response to estrogen stimulus

Organism: Homo sapiens
Source: miEAA, miRWalk GO mature

microRNAs (138):
- hsa-miR-98-5p
- hsa-miR-373-3p
- hsa-miR-146a-5p
- hsa-miR-148a-3p
- hsa-miR-9-5p
- hsa-miR-941
- hsa-miR-15a-5p
- hsa-miR-92a-3p
- hsa-miR-302c-3p
- hsa-miR-18a-5p
- hsa-miR-296-5p
- hsa-let-7b
- hsa-miR-320a-3p
- hsa-miR-423-5p
- hsa-miR-19b-3p
- hsa-miR-181a-5p
- hsa-miR-18b-5p
- hsa-miR-877-5p
- hsa-miR-125a-5p
- hsa-miR-615-5p
- hsa-miR-302a-3p
- hsa-miR-374b-5p
- hsa-miR-1-3p
- hsa-miR-503-5p
- hsa-miR-125b-5p
- hsa-miR-20a-5p
- hsa-miR-193b-3p
- hsa-miR-19a-3p
- hsa-miR-520h
- hsa-miR-615-3p
- hsa-miR-145-5p
- hsa-miR-374a-5p
- hsa-miR-15b-5p
- hsa-miR-24-2-5p
- hsa-miR-744-5p
- hsa-miR-135b-5p
- hsa-miR-206
- hsa-miR-183-5p
- hsa-miR-196b-5p
- hsa-miR-181c-5p
- hsa-miR-136-5p
- hsa-miR-520b-3p
- hsa-miR-199a-5p
- hsa-let-7a-5p
- hsa-miR-204-5p
- hsa-miR-200b-3p
- hsa-miR-29c-3p
- hsa-miR-130b-3p
- hsa-miR-192-5p
- hsa-miR-200a-3p
- hsa-miR-153-3p
- hsa-miR-128-3p
- hsa-miR-19b-1-5p
- hsa-miR-124-3p
- hsa-miR-182-5p
- hsa-miR-150-5p
- hsa-miR-671-5p
- hsa-miR-103a-3p
- hsa-miR-16-1-3p
- hsa-miR-449a
- hsa-miR-7-5p
- hsa-miR-132-3p
- hsa-miR-30c-5p
- hsa-miR-17-5p
- hsa-miR-10a-5p
- hsa-miR-301a-3p
- hsa-miR-149-5p
- hsa-miR-155-5p
- hsa-miR-504-5p
- hsa-miR-92b-3p
- hsa-miR-221-3p
- hsa-miR-335-5p
- hsa-miR-93-5p
- hsa-miR-24-3p
- hsa-let-7b-5p
- hsa-miR-630
- hsa-miR-484
- hsa-miR-1224-3p
- hsa-miR-106b-5p
- hsa-miR-30a-3p
- hsa-miR-99b-3p
- hsa-miR-338-3p
- hsa-miR-760
- hsa-miR-130a-3p
- hsa-miR-424-5p
- hsa-miR-29a-3p
- hsa-miR-375-3p
- hsa-miR-877-3p
- hsa-miR-365a-3p
- hsa-miR-26b-5p
- hsa-miR-18a-3p
- hsa-miR-29b-3p
- hsa-miR-27a-3p
- hsa-miR-148b-3p
- hsa-let-7f-5p
- hsa-miR-296-3p
- hsa-miR-34b-3p
- hsa-miR-122-5p
- hsa-miR-130b-5p
- hsa-miR-21-5p
- hsa-let-7e-5p
- hsa-miR-34c-5p
- hsa-miR-143-3p
- hsa-miR-769-3p
- hsa-miR-194-5p
- hsa-miR-181d-5p
- hsa-miR-30c-2-3p
- hsa-miR-34a-5p
- hsa-miR-16-5p
- hsa-miR-125b-2-3p
- hsa-miR-181b-5p
- hsa-miR-451a
- hsa-miR-99a-5p
- hsa-miR-215-5p
- hsa-miR-106a-5p
- hsa-miR-20b-5p
- hsa-miR-23b-3p
- hsa-miR-96-5p
- hsa-miR-25-3p
- hsa-miR-138-5p
- hsa-miR-31-5p
- hsa-miR-222-3p
- hsa-miR-34b-5p
- hsa-miR-429
- hsa-miR-186-5p
- hsa-miR-200c-3p
- hsa-miR-22-3p
- hsa-miR-590-3p
- hsa-miR-1229-3p
- hsa-miR-425-5p
- hsa-miR-26a-5p
- hsa-miR-27b-3p
- hsa-miR-195-5p
- hsa-miR-766-3p
- hsa-miR-196a-5p
- hsa-miR-140-5p
- hsa-miR-212-3p
- hsa-miR-224-5p
